Organism: Homo sapiens
Source: miEAA, MNDR precursor

microRNAs (20):
- hsa-mir-1246
- hsa-mir-141
- hsa-mir-143
- hsa-mir-18a
- hsa-mir-1972-1
- hsa-mir-1973
- hsa-mir-200a
- hsa-mir-200b
- hsa-mir-210
- hsa-mir-211
- hsa-mir-29b-1
- hsa-mir-31
- hsa-mir-3175
- hsa-mir-375
- hsa-mir-451a
- hsa-mir-486-1
- hsa-mir-663b
- hsa-mir-665
- hsa-mir-675
- hsa-mir-934

microRNA set: Pterygium
